# PMC8185471-mmc7.xlsx-DEGs-SOX15 peaks-Unnamed 2 SOX15

Organism: Homo sapiens
Source: Enrichr library Rummagene transcription factors
Set type: gene sets mined from supplementary tables of open-access papers
Resource: https://rummagene.com/

Genes (411):
AASDH, ABCB8, ACOT11, ACP6, AEN, AGL, AIFM2, AKAP1, AKAP10, AKNA, ALPG, ALPI, ALPP, AMD1, ANKRD35, APC, APOOL, AQP3, AR, ARHGAP31, ASF1A, ASIC1, ASXL2, ATAD3A, ATAD3B,
ATAD3C, ATG2B, ATM, ATP11C, ATXN7L1, BEND3, BRWD3, BTBD8, C2CD5, CA13, CAAP1, CACHD1, CALM1, CASP8AP2, CATSPERG, CBLB, CCDC127, CCDC33, CCDC66, CCPG1, CD101, CDC42EP4, CDC6, CDCA3, CDPF1,
CENPA, CEP97, CERT1, CFAP20DC, CHD1, CHEK1, CHST2, CLDN19, CMTR2, CNMD, COL2A1, CPAP, CTH, CTNNA3, CTSC, CXCR4, CYP2S1, DAAM1, DCAF17, DCLK1, DDHD1, DDIT4, DDX17, DGCR8, DHX34,
DISC1, DIXDC1, DMD, DNAJB5, DOCK11, DOCK4, DTL, DUSP7, E2F7, EEF2KMT, EEIG2, EFCAB3, ELAVL2, EMID1, ENGASE, EPB41L2, ERCC4, ERICH1, ETV4, ETV5, FAAH, FABP7, FAM124B, FAM13A, FAM174B,
FAM234B, FAM86B1, FAM86B2, FANCA, FAR1, FASTKD1, FASTKD4, FGD4, FGFR3, FILIP1, FNBP4, FNDC5, FOXI3, FOXN2, FZD5, GABRQ, GAS1, GCA, GCNT1, GINS1, GNPTAB, GOLPH3L, GPR3, GPRC5A, GSTZ1,
HASPIN, HEATR5A, HEXIM2, HHLA1, HLA-DOA, HMGB3, HNRNPH1, HRH2, HSBP1L1, HSPA8, HUS1, HYCC1, HYCC2, HYOU1, IFITM2, IFITM3, IFT27, IGF2BP1, IL17RD, IMPA1, INO80D, ITGAX, ITLN1, ITLN2, KAT6B,
KATNAL1, KCTD7, KDM7A, KLHL3, KNTC1, L1TD1, LARP4, LDHB, LHX6, LIN28A, LITAF, LONRF3, LRP4, LRRC55, MAGEL2, MAGI1, MAK16, MAP3K14, MAPK7, MDC1, MDN1, METTL16, MGA, MMS22L, MNDA,
MPZ, MSC, MSL2, MTAP, MTCL1, MUC4, MUS81, MYADM, MYB, MYBL1, MYL3, MYO1G, MYO5C, MYSM1, MZF1, NABP1, NACAD, NALF2, NANOG, NANOGP1, NANOGP8, NCALD, NDST2, NEMP1, NFIB,
NKTR, NLRP12, NOL6, NR6A1, NUDT15, NUFIP2, ODR4, OTUD6B, PACSIN3, PADI2, PAIP2B, PANK3, PAPOLG, PARS2, PCDH1, PCF11, PCP4L1, PEG10, PER2, PHF13, PHLDA3, PIAS3, PIK3R1, PIM2, PLAAT5,
PLAU, PLK4, PLSCR4, PMAIP1, POLM, POLR2D, PPAT, PPP1R3B, PPP2R1B, PRDM1, PRDM10, PRDM14, PRELP, PRIM1, PRPS1, PRUNE2, PSAT1, PSORS1C2, PTCD2, PTPN3, PTPN4, PYHIN1, R3HDM1, RAB8A, RAD52,
RAD54L, RANBP2, RAP1GAP2, RAPGEF5, RASGEF1A, RASSF3, RBM19, RCBTB2, RCC2, REST, RIF1, RMI1, RMND5B, RNF125, RNF44, RPL39L, RPSA, RPSA2, RRM2B, RRP12, SALL4, SCN1A, SDK2, SEH1L, SENP2,
SERPINB9, SFMBT1, SFRP2, SH3D19, SHISA3, SHROOM2, SIRT1, SLC18A2, SLC25A36, SLC27A3, SLC35F6, SLC36A4, SLC60A2, SLC6A6, SLCO4C1, SMARCAD1, SNAPC3, SNRNP48, SOWAHD, SOX15, SP4, SPATA6, SPRYD4, SRSF10, SSUH2,
SUCLA2, SYN3, SYNE2, SYTL1, TACR1, TAF1, TAF13, TAF1L, TAF5, TAOK2, TBC1D23, TBC1D31, TBL1X, TBL1Y, TCF19, TDRKH, TENT5B, TET1, THBS2, TICRR, TIMCC, TLDC2, TMEM106B, TMEM131, TMEM131L,
TMEM144, TMEM170A, TMEM18, TMEM181, TMEM43, TMEM63A, TNS3, TOMM40L, TPD52, TRAM2, TRANK1, TRIM2, TRIM28, TRIM71, TRNP1, TRPV3, TTC39B, TUNAR, TXLNG, TYSND1, UGCG, ULK4, UNC119, UQCRH, UQCRHL,
USP28, USP32, USP36, USP6, UTP25, UVSSA, VAMP1, VASH2, VCPIP1, VPS13A, WDPCP, WDR27, WDR62, WDR81, WDR89, WNT2B, WNT3, WSCD1, XPO1, XRCC2, XRCC3, ZBTB37, ZBTB45, ZBTB8B, ZC3H12C,
ZCCHC8, ZFP41, ZIK1, ZKSCAN5, ZMAT1, ZNF117, ZNF202, ZNF217, ZNF292, ZNF318, ZNF397, ZNF451, ZNF486, ZNF490, ZNF506, ZNF557, ZNF558, ZNF566, ZNF595, ZNF629, ZNF679, ZNF687, ZNF7, ZNF708, ZNF716,
ZNF718, ZNF722, ZNF726, ZNF728, ZNF732, ZNF735, ZNF880, ZNF90, ZRANB3, ZSCAN10, ZSCAN12

Study: PMC8185471
